# GOMF_HISTONE_H4_READER_ACTIVITY

Organism: Mus musculus
Source: MSigDB 2026.2.Mm, GO molecular function

histone H4 reader activity

Members (18):
- Taf1 (TATA-box binding protein associated factor 1)
- Brd4 (bromodomain containing 4)
- Brdt (bromodomain, testis-specific)
- Tdrd3 (tudor domain containing 3)
- Brd2 (bromodomain containing 2)
- Thap7 (THAP domain containing 7)
- Dpf2 (double PHD fingers 2)
- Msl3 (MSL complex subunit 3)
- Pwp1 (PWP1 homolog, endonuclein)
- Baz2a (bromodomain adjacent to zinc finger domain, 2A)
- Ncapg2 (non-SMC condensin II complex, subunit G2)
- Ttll12 (tubulin tyrosine ligase-like family, member 12)
- Kdm4a (lysine (K)-specific demethylase 4A)
- Msl3l2 (MSL3 like 2)
- L3mbtl2 (L3MBTL2 polycomb repressive complex 1 subunit)
- Trp53bp1 (transformation related protein 53 binding protein 1)
- Mbtd1 (mbt domain containing 1)
- L3mbtl1 (L3MBTL1 histone methyl-lysine binding protein)

Exact source: GO:0140008
